GO term: ammonium channel activity
Species: Candida tropicalis MYA-3404
Database: Gene Ontology annotations
Description: Enables the energy-independent facilitated diffusion of ammonium through a transmembrane aqueous pore or channel.
Identifier: GO:0008519
Parent terms: is a channel activity
Aspect: molecular function
Evidence codes: IEA electronic annotation

Genes annotated directly (3):
- MEP1 (ammonium permease): enables, IEA
- CTRG_03955 (uncharacterized protein): enables, IEA
- MEP2 (ammonium permease): enables, IEA
